Organism: Homo sapiens
Source: DSigDB
Evidence: PubChem bioassay activity

Targets (14):
- AHR (aryl hydrocarbon receptor)
- ALDH1A1 (aldehyde dehydrogenase 1 family member A1): Potency 11.2202 uM
- BAZ2B (bromodomain adjacent to zinc finger domain 2B): Potency 35.4813 uM
- CBX1 (chromobox 1): Potency 15.8489 uM
- EHMT2 (euchromatic histone lysine methyltransferase 2): Potency 10.0 uM
- GFER (growth factor, augmenter of liver regeneration)
- GRK2 (G protein-coupled receptor kinase 2)
- MAPT (microtubule associated protein tau): Potency 25.1189 uM
- MPI (mannose phosphate isomerase)
- NFKB1 (nuclear factor kappa B subunit 1)
- RELA (RELA proto-oncogene, NF-kB subunit)
- SLC12A5 (solute carrier family 12 member 5)
- SMARCA2 (SWI/SNF related BAF chromatin remodeling complex subunit ATPase 2)
- TDP1 (tyrosyl-DNA phosphodiesterase 1): Potency 3.6626 uM

Compound: DITHIZONE
